GO term: prostaglandin catabolic process
Species: Xenopus tropicalis
Database: Gene Ontology annotations
Description: The chemical reactions and pathways resulting in the breakdown of prostaglandin.
Identifier: GO:1905344
Synonyms: prostaglandin breakdown; prostaglandin catabolism; prostaglandin degradation
Parent terms: is a prostanoid catabolic process
Aspect: biological process
Evidence codes: IBA biological aspect of ancestor

Genes annotated directly (1):
- lypla2 (lysophospholipase 2): involved in, IBA
